Gene set: MP_DISORGANIZED_CEREBELLAR_PURKINJE_CELL_LAYER
Species: Mus musculus
Database: MSigDB 2026.2.Mm, Mammalian Phenotype Ontology
Description: derangement of the normal pattern of the cerebellar Purkinje cell layer
Exact source: MP:0015048

Members (10):
- Ten1 (TEN1 telomerase capping complex subunit)
- Kcnj6 (potassium inwardly-rectifying channel, subfamily J, member 6)
- Cdk5r1 (cyclin dependent kinase 5, regulatory subunit 1)
- Msx2 (msh homeobox 2)
- Mthfr (methylenetetrahydrofolate reductase)
- Rora (RAR-related orphan receptor alpha)
- Atoh1 (atonal bHLH transcription factor 1)
- Marveld1 (MARVEL (membrane-associating) domain containing 1)
- Cit (citron)
- Reln (reelin)
